Organism: Homo sapiens
Source: Orphanet rare diseases and associated genes

Associated genes (1):
- VAMP1 (vesicle associated membrane protein 1): disease-causing germline mutation(s), PMID:22958904

Disease: Autosomal dominant spastic ataxia type 1
A rare, genetic, autosomal dominant spastic ataxia disorder characterized by lower-limb spasticity and ataxia in the form of head jerks, ocular movement abnormalities, dysarthria, dysphagia and gait disturbances.
Identifier: ORPHA:251282
Parent terms: is a Autosomal dominant spastic ataxia
